# ChIP_NANOG_18692474

Organism: Homo sapiens
Source: Harmonizome dataset ESCAPE Omics Signatures of Genes and Proteins for Stem Cells
Set type: PubMedID
Association: gene-PubMedID associations by PubMedID of publication reporting gene signature
Measurement: association by data aggregation

Genes (2168):
L1TD1, ENTPD1, CAMK2B, MDGA1, CCDC171, DDX17, GTPBP4, PPP1R14D, CRELD1, MTHFR, CCR7, HERC4, ATG101, CAPRIN1, MAPK4, NOTCH4, EPHB3, GSX2, MAP3K3, SAMD4B, DSCAM, MYO18A, LPP, ATP8B2, NFE2L1,
CFAP299, RFX1, NOL9, NHLRC2, RFX2, CDX4, FGD4, LHFPL2, NLGN3, BAIAP2, SCN1A, CALCA, ITK, APOC1, GAPDH, BMERB1, LRP6, ACP7, QRICH1, BRK1, FLCN, GPA33, PDGFRL, GPR153, FAM135A,
NUDCD2, ATP1A1, H2BC17, DEPTOR, ACOT1, RNASE12, PROM1, CCDC160, REP15, MAVS, ENO1, MYBL1, KCTD2, GTF2A1, SASH1, DIS3L, EID3, GLS2, SCAMP2, KHDRBS3, CCNC, PLEKHG4, MYOZ3, EIF4A2, CDSN,
CALN1, RPS3A, PDE7A, PRRG4, ADAM23, MLX, NSF, OSBPL1A, PPP2R2D, MSH6, PDHA1, HINFP, OVOL2, CENPA, NUP42, GPBP1, RIN1, BICDL1, NCOR2, PRDM14, SEC61G, GBX2, CLDN23, LEFTY1, RABGAP1L,
GEMIN7, ADGRA2, CASP3, DUSP6, RPS13, FGF5, CTNNAL1, IARS2, NUCKS1, ANKRD10, PLEKHA7, NKX1-2, RXFP4, PRR11, ANKRD55, KLF9, LPAR6, BRD4, RPE, RASL11B, FIMP1, MSLN, CTSF, CDS1, RAB8B,
PDZK1, FBXL13, BLNK, HMGCR, PDGFC, RABGEF1, PRR3, RGS12, PRDX1, P3H3, ABCG1, MRFAP1, CSNK1E, NUDT5, SAA4, APPBP2, MTCL1, ASCL1, GSG1, PCDHGB7, ITPRID1, FOXB1, IPO5, DIDO1, C17orf67,
FEZ2, NR5A2, MGME1, ITGA1, PELI3, NELL1, GPR19, GSTT2, DOCK3, MED26, BARHL1, ERAS, LZTS2, CDH5, MLLT10, ATF1, PRMT3, ARHGEF26, FKBP5, AMPD2, HOXB6, COMMD7, KCNMB2, CENPI, CDC42EP4,
DDC, KCMF1, CCDC102A, GAD2, RBM41, NDUFAF4, MGAT5B, HNRNPR, JARID2, SESN2, FRMD5, RNF125, SLC71A1, G2E3, NPEPPS, C1QTNF9, MB, KCTD6, CENPM, DDR1, NOD1, CASZ1, GCK, CALM2, FTL,
NNMT, CEP112, MRPS12, FZD2, RFNG, GRM4, ID1, DRG1, PRR14, CEACAM18, GNA13, MCAM, NFKBIA, LUC7L3, AKAP19, HS3ST3B1, GDF3, DIXDC1, ECPAS, GPR87, DHRS3, BCL2L14, BUB3, CIMAP1A, OTX2,
CDC14B, HTR3B, MYCL, ANKRD35, SRARP, GPR21, S100A10, DND1, ATG10, OSBPL6, RAB20, CLCC1, FNDC3B, COX7A1, IDH3B, SCAF4, MDM2, MOAP1, ALPK3, SETX, CCN1, ROBO1, OR4D9, CTBP2, MRPS31,
GLRX2, AMACR, CLDN2, SALL3, KNG1, ABCD4, EIF1AD, DNMT3L, PHOX2B, NCF2, MCTP2, G6PC2, BRPF3, HHIP, PLK3, KIF5A, MOBP, RERG, HOXB7, MDFI, PLCXD1, EVX1, LEKR1, DEMA1, CALM1,
NUBPL, NIPSNAP2, FOLR2, GPR161, DPP6, PHIP, SF3B5, ENPP6, PKNOX2, MTA3, PF4, KIF3A, HMGB3, KRT8, RIPPLY1, MCF2L, ARCN1, CCNE1, FSCN1, GUCA2A, PLTP, FIGNL1, ITGAV, MED12, PPP3R1,
GNA14, ITGB3, POLE, MATN3, CASD1, KICS2, FRYL, B4GALT1, PIM2, CLK1, BICRA, PDK1, AGPAT4, PDLIM3, CCL25, DET1, MAK16, MOB3C, ASPA, BMI1, F13B, RPS10, PCTP, DGKE, ATP10A,
LRRC2, CELF1, BHLHE40, LOC152586, AGBL4, NPY, SBSN, RNF141, NT5DC3, NECTIN3, CRP, PLCD3, IL23A, PCSK1N, RAF1, NR1I3, HIBADH, OGFOD1, CHML, RHD, IRX5, AURKC, QRFPR, MICAL1, DAPK1,
RAX, MTUS1, DPEP3, RYBP, MEMO1, F2RL1, HNRNPU, INO80, IMMT, BMX, SACK1D, AMD1P2, PDE8B, RCOR2, LRTM2, GAN, LRRTM3, ABCA8, LHFPL5, SENP1, ATP5PD, CYSLTR1, KMT2C, DKK1, MBP,
PCNT, PML, KRT84, RTN3, CSRNP1, JAG1, CRISP2, MAFA, ANKDD1B, SCD5, AANAT, S100A1, SCGB3A1, GRB2, H4C2, DNASE1, OAS1, RAB38, DDIT4L, EBF3, HAX1, LRR1, PLPP1, FRAT2, LRIF1,
MAP4K3, PLEKHM1, RAB5C, LONP1, MZF1, PLBD1, NCAPD2, PACS1, LRRC41, AHNAK, PPT1, LYRM1, LCOR, FGFR1, FMN1, GBP5, KIRREL3, FANCD2OS, ANKLE2, MSANTD3, RPS6KA5, MECP2, NEFL, SCRT1, LRPAP1,
GEMIN4, SGCD, DPPA3, HDAC6, ATP1B1, CHMP5, BPHL, RHPN2, OPA3, ANXA11, PSMD5, CDYL, PTPRT, MPLKIP, DCC, NOCT, GSR, CMAS, CARNMT1, MRPL38, CCP110, KLK3, PRRT3, APOE, BCAR3,
ERAL1, DMTN, HESX1, LHPP, PTPN13, PREP, DLL1, MTMR3, MOCOS, PLP1, PARP1, CLCN3, HTR7, OR10AD1, PTPRG, CCDC7, ROR1, CRYGD, L3HYPDH, CFP, LY6E, FAM135B, MFAP1, NDST1, NPC1,
ERP44, COASY, GADD45G, CKAP2L, FGF6, ADPGK, MRPL37, B4GALT6, NUTM1, CKB, CUEDC2, EPB41, H2BC14, HOXD12, EPC2, GET4, EEF2K, MFAP5, KDM4A, INPP5D, CLDN3, HYAL1, FAM110B, CCDC60, NCEH1,
REV3L, PODXL, NODAL, H4C1, PXDN, HLF, CS, DST, PTGER2, CABP4, SFRP1, KRT17, GLRX, NSMAF, CHST10, OTUD7A, MSGN1, LRRC28, DSTN, DGKH, FAM53B, MAGT1, CAST, RPS14, ARHGEF18,
FRMD4B, KIT, AGK, IL20RA, CCDC158, GNRH1, KCNJ8, IAPP, GOLPH3, GGT1, RARG, PPM1E, SDF2, NR6A1, GPR6, CDH1, REXO2, CDHR1, AMOTL2, LAMC2, AASDH, LSM10, ITSN1, CD2, N4BP2,
FBF1, ADAM17, NECTIN2, CDK5, HSD11B1, PHF3, ARNT, PPDPF, BIRC6, PGD, IDO2, GFOD1, BRMS1, PTH1R, PIK3R5, ETV4, RNASE9, OR8U1, CA13, EXOSC6, ACTRT2, HSD17B11, ASB4, C9orf40, LEFTY2,
AIRE, TSLIG3A, ATPAF2, GZF1, FBXO27, PLSCR1, OS9, MYL11, GHRH, MVB12A, B4GALNT3, PCDHGA11, KDM3B, NHSL3, CHEK2, B3GNT1, LOC101929327, PCBD2, PMP22, MEIS1, ABHD11, BMAL1, RASSF3, MCL1, AGO1,
BAZ2A, PSEN2, SALL1, NAV1, ASXL1, MRAS, PRKCI, CRYGC, RNF10, DDX54, INHA, GPN1, OGA, REG3G, H1-2, MAP10, FANCC, EEA1, PPIF, MANEA, LRRN2, CNOT10, ESRP2, COQ5, CLPP,
HLA-DRA, GATD1, DYNC1LI1, ARL6IP5, RHOA, ACKR5, IRF2BPL, MTRF1L, ACTL6A, CDK14, DNAJB6, HDIP1, PHF11, KDM2B, GCNT2, FNDC7, PIR, ARID3B, PPTC7, KIRREL1, IREB2, RNF13, GSN, EPAS1, BMF,
SPINDOC, GJB5, KCNA7, KMT2B, IFRD2, ETV6, FHIP2A, MIB2, RCN1, PDZD4, EPB41L3, JKAMP, RASGRP1, LOXL4, AP3B1, AGAP3, ABCC12, NQO1, NEUROD2, OR2B11, IST1, HSP90AA1, DYRK3, ACKR3, MYBL2,
H4C11, CDX1, CSTF3, EFHB, MAPKAP1, ATL1, FOXD4, GPRC5A, FN1, GARNL3, SARS1, FAM3D, GRIK3, MAP3K7, LUZP1, TENT2, H2AC11, MS4A10, MEF2C, BACH1, SCARB2, GPR152, FGF8, PATZ1, LYG2,
CTH, H2BC3, HSD17B14, KCNG3, DTNA, PRPS1, MSX1, BPNT1, EI24, VPS50, PCCB, HEXA, NDC1, FMNL1, HNRNPDL, ATF3, PRELID1, PAN2, PIK3IP1, PKIA, FGR, COMMD4, FRRS1, ADIPOR1, FBXO9,
KCNIP4, PTCH1, PXMP2, C3orf70, PAM16, FBXO31, CHST15, AWAT2, PMPCB, ITGA9, MYO5A, MPIG6B, KHSRP, E2F2, PRDX4, ISG15, KLF12, CHCHD2, AVEN, RFFL, ITPK1, ARFGEF3, FHIT, GPC4, KCNRG,
LRRN4, PCDHGA8, OAS2, LAMA5, EIF4B, CERKL, AP3B2, FGFR2, NHSL1, CXXC4, ATOH1, GNPNAT1, AQP9, DTWD2, NEUROG1, CKAP2, MYL12B, FABP3, CSRP1, LRAT, ADRA1B, GABRP, CEPT1, EPN2, ENGASE,
BUB1, MCF2, RMND5B, GATA3, HAS1, FEZF2, DUSP14, LDHAL6B, SEZ6, BCAT2, A4GALT, OR52M1, PRTG, SAMM50, DDIT4, PLPP3, SAP30, RHBDD2, BCL3, IGFBP2, PHF13, COBL, RNF135, GPR83, RASL10B,
SALL4, FBXW10, PARP16, FAM13C, RBM14, C16orf46, PALMD, CDK12, CDK17, RBFOX2, PIK3C2B, SCNM1, PRKAA2, ARHGAP21, ARID4B, EFNB3, HEXB, OSTF1, MEGF9, NAMPT, HES3, AGER, GLUD1, HMG20B, EIF4EBP1,
EVX2, ABTB3, PLA2G10, PPHLN1, CSNK2A2, RIGI, MRPS10, RASSF4, ERF, GNAI2, CHST8, MEF2D, METTL9, SDHB, MMP11, ACYP1, LTC4S, SEMA3E, HEG1, HK1, NAA80, MKRN1, B3GNT7, JADE1, RIC8B,
RABIF, CHFR, LIMA1, DENND2C, BAIAP2L1, MOB4, LDLRAD4, IGF1, PITX2, MPHOSPH8, H2BC6, KLHL2, RAB1A, NES, ANKFY1, IGF2BP2, OR8D2, KPNB1, MTM1, ENAH, KCNJ9, ANKRD54, ANKRD34A, CNOT11, LONRF1,
RCC2, GAD1, RPS26, SFRP4, PECAM1, RAC2, ELOVL7, PIF1, KAT2B, POU2F1, GLT1D1, ERCC6L2, ESRP1, MRPL51, GNAT2, FNDC11, GTPBP6, NDE1, CHD7, AFF1, MAX, PRPF39, ARIH2, RPL21, HDGF,
AP1S3, GUCY1B2, KNOP1, GLRA2, FBXO22, NAA35, PIPOX, CYB561, PLEKHA2, CEP55, IRX2, MEX3A, FAM91A1, ADK, HARBI1, LATS2, GTF2IRD2, CCDC77, SDR9C7, ATG4C, MFSD12, NCOA5, ACTN1, NEUROG2, FZD8,
DGCR2, DPH2, NCK2, MYC, EGLN3, LHX3, H4C12, KRT12, FGF4, EOMES, DGKQ, NIP7, PRRC2B, RGS16, ANKRD52, HINT1, CFH, AURKA, ARHGAP17, FOXA2, RPL23, SEMA5B, MOGAT1, RUNX1T1, CCDC14,
DLGAP3, SDHC, MC5R, RPS29, NEUROD1, METTL17, GNL1, CORO1B, NUDT13, CTDSP2, ARID5B, EHMT2, MLEC, KLF2, ADAM9, FSD1L, GPT2, CHMP1B, MZT1, CA11, DHDH, IFNAR1, ASNS, HECTD2, ALDH3A1,
SEC24B, JAM3, AGPAT2, PEF1, BAG1, SF3B1, GRK2, ASCC2, RGMA, CCBE1, DPPA4, CRTAP, KTI12, AP3M2, MBOAT2, ATG13, RNF32, PCDHGC4, MKNK1, HMMR, ENPP3, RGS6, RAD21, CSNK2A1, MYH9,
FKBP4, PPP2R2B, OSR2, BST1, SACS, HCK, OSBPL3, CCKAR, ADRA1A, HDAC1, H3C1, NINJ1, HDAC4, GPR157, RPP25, SARS2, CCNYL1, GPATCH1, AQR, HMCES, GPC6, HIVEP3, APOBEC3B, HIP1R, ID2,
EPHX3, GJB4, RBPMS2, OXR1, H3C11, FZD10, PTPRE, CXCR4, FRS2, NFAT5, PADI4, ALG8, CDC42EP3, RAD51D, F11R, PDZD7, HEXIM1, APLNR, M6PR, KRTDAP, KANK2, PCGF6, EDN1, NIT2, LENG9,
ATP1B2, SAXO6, GAL3ST1, S100A13, ARMCX1, FGD1, MRTFA, EMB, OR2C1, HMGN5, NTN1, SINHCAF, CUL2, KAZN, CIPC, HYAL2, ADNP, PUM1, GNAS, RAB12, RHOU, DCLRE1A, OSER1, PLEKHA4, KCNG4,
GOLGA7, CRYZL1, MAN2A1, EPB41L4A, CHPT1, KIF11, HOXD3, BAHD1, PPP1R9A, OR2H2, DRC8, ARHGAP32, BMP4, RAB4A, ATCAY, BST2, ARL14EPL, ALDH1A2, ELAVL4, KCTD3, ACTC1, MSX2, DHX32, GRSF1, GFRA3,
NDRG4, SDC4, LAMA1, GFI1B, INA, PDE4DIP, IFFO2, KHDC3L, ICE2, CASQ2, POLR3GL, RELL1, C21orf91, RFT1, FAM3B, KRT1, FOXP4, SCD, NAPRT, RBMS2, DCTN2, GPR37L1, LAP3, CDK1, KCNK5,
EFNB2, ERLIN1, LRRC15, BTBD9, DUSP1, GBF1, ALDH2, PRG1, MAP7, C15orf62, LGR4, HK3, POU2F3, HOXD11, FABP9, GSE1, MORC3, NANP, GRAP2, CDH13, AQP3, G3BP2, CYP51A1, TEX56P, MREG,
DMKN, DNAAF3, RTCA, CLPS, GCLC, ARL6, DCUN1D3, CD9, PRDX6, LDHA, FREM2, DEK, FGF17, EED, H3C3, ATP6V0B, MGAT4B, CIDEA, P4HA3, DBT, FAF2, PPM1K, IER5L, CADM3, ACCSL,
APBB1, PDE1B, CLRN1, ANKRD44, FBXO28, GLOD5, APOA2, EIF4G3, MTVR2, LDLRAD3, FUNDC1, DLGAP2, PLIN3, KBTBD8, PRAG1, ASIC4, DOCK8, ITGB5, SERTAD2, CTDSP1, ZNG1A, PAX6, CDV3, FOXD1, EMC8,
MEGF11, RXFP3, H1-1, HELB, IFITM2, RTP4, CNST, CLK4, FBXO15, LRRIQ4, FUT9, NTMT1, PRPF19, HSCB, RAI1, KSR1, EZH1, RPS8, CIC, REST, ARRDC5, PVR, PDE4A, ICMT, KLHL12,
SAP30BP, RADIL, LIX1, EPHA2, DBP, NCOR1, COL9A2, NUP153, RAB5B, KCNK1, MLXIP, SFTPD, EIF4E1B, IFITM1, PIP5K1C, PDCD1LG2, AMT, EPB41L2, MME, ITGB8, FBXO32, CD4, CSRNP3, CALR3, CCDC159,
HBS1L, NKX2-8, NXPH1, ACKR4, RANBP1, GLI2, ANLN, DNASE2, BASP1, ONECUT1, ANP32A, IRF1, NKIRAS2, FUT1, REEP3, CPNE2, ADAP1, RBPJ, LRP2, BORA, ACVR1, CHN2, EGF, CD14, ATP8A1,
ARHGAP10, KIFC3, HTR1D, LDB1, LY6H, LTBP1, PARD6A, M1AP, CPA2, COPZ2, HS6ST1, EML6, CNNM2, RFX5, H2AC4, FAM168A, HDAC7, KLF3, KLHDC8A, TCIM, ABCC4, DNAJC7, KANK4, PIM1, NDUFAF6,
ARHGAP28, ARSA, RREB1, NFE2L2, ARMC10, HMX2, TENT5B, CSPP1, PTGES3, EPS15, NKAIN4, HOXD13, NSL1, LACTB2, PGA5, IZUMO1, GPS1, RRAGD, HAT1, CD8B, CDC23, ACLY, ATP2B2, HIC2, ACD,
MED17, ANGPTL1, METTL15, NID2, BZW1, ELOVL6, SEMA4B, RXRA, RNF138, MBNL2, NPHS1, PDPK1, BRINP3, SBK1, KCNN1, CDH6, GRAMD2B, NEUROG3, KIF13B, GRAMD1A, ATP6V1G3, LGALS9, OSBP2, HOXB13, PRIMPOL,
RPL37A, LAG3, APOBEC1, BTN2A2, KCNIP2, PMAIP1, GGPS1, MTF2, NXT1, NR2E1, NUDT21, MTA2, LOC101928761, LIN28A, LMBRD1, BMPR1B, H2AC15, HSF2, CHD2, MAS1, PLA2G4E, PLEKHA1, RDX, IQGAP1, GPAT4,
PHACTR1, PDE1A, RHOF, CAPNS1, PKNOX1, METTL18, GSX1, GMNC, MAP7D1, ID3, SERPINB1, SETD1B, MAP1LC3B, PALS2, NKAIN3, GJA1, DHX35, ADGRG5, PPP1R15B, CDIN1, NOTCH1, CSTF2T, CRKL, GTF2B, HMGB1,
CRB3, RALGDS, SAT1, MB21D2, RCAN1, KLHL5, MSH2, AMMECR1L, FLRT3, LRIG3, NOTUM, GMPPA, EBF2, MRPS24, CRTAC1, EEF1A1, GSTA2, MSMB, CACNA1I, MAP6, CFAP263, NPM3, FGF10, PKD2, DIAPH1,
PKD2L2, ADAMTSL4, PIP4K2C, C1orf116, CPSF4L, RUSC2, KIRREL2, PLA2G1B, AKIRIN2, NOLC1, MGAT4A, LAMC3, NLRC3, INVS, FDFT1, OPN3, APBA2, PSPN, RITA1, FUBP3, PLEK2, PCDHGB5, RNASEH2B, PLEKHG3, LY6G6E,
SCGN, PLCE1, CRLF1, NKX3-2, MLLT6, FEN1, DRAM1, RALB, PTGIS, CCNJL, RND3, CUEDC1, AK2, ATP1B3, COPS5, ELAVL2, DNMT3A, NFIB, F10, RASIP1, ANKRD17, DACT2, BAIAP2L2, PEG10, PCDHGA9,
RRN3, DOCK5, EPB41L1, PHACTR3, CCR6, RBM4, PPIH, NEXMIF, HOXC13, RBBP5, OLFML2A, IL6ST, DPP4, FGF21, CDH3, CSPG5, ACTR3B, GIPC3, NRF1, FZD7, SCML2, RIF1, FZD5, ITGA6, CSN3,
GIP, FBXW11, NAT8, SEMA6C, KCNJ16, POMGNT2, MAFB, MN1, RAB3IP, ACVR2A, PPP1R1A, LRRC9, PRSS8, JAK3, C1orf52, FBXL5, MTHFD1, COX6B2, LPAR4, LFNG, CBX5, CDCA3, RALY, IQCK, PDGFA,
PDIA6, HES1, PDLIM1, CSTF1, MC1R, DNAJB8, ACBD4, NUFIP2, PFKP, ABCA6, RP2, GRHL3, CA14, ITGB6, HOXB2, DHRS7B, MACROH2A1, DSTYK, PSD3, MAP4K4, CORO6, CST3, LMO4, DMAC2L, PPIA,
GPR179, MYT1, OR7A5, OLIG2, CNGA3, OAZ2, SPMAP1, SDCBP2, RALGPS2, FNDC1, ANKRD11, PPIC, RBFOX1, MMP25, PNP, CALD1, G0S2, DLC1, CD200R1, HSDL2, CCDC187, ETV2, ATF6, FIRRM, EIF2AK3,
FOXR2, EYA1, H3C2, CBX1, C9orf50, BCL11A, NFAM1, CRK, ADIPOR2, GBE1, EXOSC2, PLOD1, GADD45A, KDM4B, PPP1R15A, QTMAN, CLCN6, ATP11B, SEC14L1, ADISSP, IRGM, KIAA2013, GPR4, SERTAD4, CFLAR,
ATF7, KIFC1, FPR2, NANOS3, NCAM1, OGT, ACOT13, GAS1, SEMA3F, CD6, DIP2B, EPOP, CAPZB, RPA2, AKAP12, TLNRD1, NKX6-2, AHCYL2, PRKAG1, OR7E24, NDUFB4, P2RX3, RPS23, ACVR1B, RPP21,
EIF3L, PRSS23, PORCN, MPDU1, ARFGAP3, CYP4F3, HIKESHI, GPR84, AP2M1, NT5E, BTRC, RLIM, CLEC4E, PTPRZ1, PGLS, CAMKK2, MAP3K5, FLYWCH2, BRCA1, ELMO1, RAC1, CLMB, POU5F1, EEF2KMT, CRISPLD1,
MPI, IL2, RAPGEF2, GJC1, POMP, DPPA5, SEPSECS, NANOG, KIAA0319, LASP1, EIF1, IL17RD, SCN5A, KDM3A, ACSBG2, ANKRD40, UTP4, RB1, DMD, LMBRD2, MVB12B, GPX4, HSPA2, MIX23, SATB1,
LY6G6C, HELLS, CNN3, ADAM19, MTMR12, PCF11, LSM2, GRTP1, GID4, SCUBE2, AP3M1, PCYT1B, LONRF2, PCMTD1, IL17D, GLUL, CPED1, GMEB1, NCOA4, NTRK2, PCDHGA10, PDGFRA, CFAP100, MED14, KITLG,
ARHGAP12, RFX4, ACAP1, SASH3, ARHGEF10L, CDC123, BANF1, BAHCC1, ISG20, AEBP2, CGA, GNAT1, LURAP1L, NR0B1, CACNA2D1, COA4, COG8, DEFB1, CAMK1G, NECTIN1, CORO2B, KANK3, PKDCC, GGT7, KLHDC7A,
CABLES2, POU4F3, PER3, DAPP1, PPP1R9B, MYO7A, OCIAD2, C22orf15, ALKBH7, FLT1, PDCD7, C9orf152, RBMXL2, MFSD6, ACP6, OTOP1, ETV1, FGF1, H4C4, COMMD3, FGFBP1, GPD2, PLEKHF2, APOBEC2, PCDHGC5,
NDUFV2, PNPLA3, RNASE11, C2CD3, PSORS1C2, ATXN7L1, FLACC1, ABLIM1, RGMB, SFN, RAPGEF5, RAP1B, ANKRD1, SENP2, PPP1R26, H2BC15, CYP11A1, AQP11, COIL, CBX7, PTGS1, ELL2, ACTN4, RPRM, RXRG,
PTGFRN, KCNJ6, KAT7, ARL15, KIF18A, MBTD1, PDSS1, BCAT1, BAZ2B, SELENOT, GSTP1, SGK1, PBX1, IKZF1, RNF220, MYO3B, C19orf44, PALM2AKAP2, DUSP12, LRRC34, DNMT3B, HVCN1, DMXL1, CD38, PGGHG,
GSTA3, AGTRAP, CDCA7L, RECQL5, S100G, COX5A, RHOB, LYSMD3, KCTD15, MYCN, LRRC36, SFMBT1, CACYBP, PLXNA2, IRX4, MSL1, PTPN2, CALCOCO2, COQ8B, ITPKC, EHMT1, CCDC141, HPS3, ALG13, MCTS1,
OOEP, MDFIC, EHF, PFDN1, MBTPS1, KRTAP5-5, PGLYRP3, EPHX2, PIRT, ANKRD6, JAM2, PDPN, MGAT3, KCNA2, PCDHGC3, PTPN18, CDKN1B, GLB1, PRKG2, HUWE1, LEF1, PAM, IDH2, DMTF1, PAK4,
LMX1B, POGLUT3, PPP1R14A, LIPH, MRTFB, IDUA, ETV5, POPDC3, OTUD4, AFDN, COQ10A, NKX2-2, DPYSL4, PDYN, PIK3CD, ATP11A, CEP70, CCDC124, SCHIP1, NME1, MTSS1, PPP6R3, SCYL1, NUDT1, LEMD1,
PP2D1, LY75, FBLN1, CLEC12A, CD300LD, CD24, PRDM10, LY6G6D, ARK2N, CMKLR2, GCHFR, ABCD3, KNCN, MDM4, ARID2, SDC2, CDK2AP1, BACE1, LOC100652824, MS4A5, PTPRS, NUDT3, RAPGEFL1, HAS3, ADSS2,
PPP3CA, H2AX, LLGL2, RAB15, AHCY, CDKL4, MUC4, PAIP2, PPEF2, DAB2IP, NFATC2IP, GTSE1, EIF2S2, IER2, LOC646862, PCDHGA12, NRP2, ATXN2, ATP5MC2, LDHC, JAML, PINK1, HMGXB4, CD47, RALBP1,
ALKBH8, AVPI1, C3orf38, BHLHA15, ENC1, LETMD1, RPF2, HM13, MOV10, FOXP1, OR5V1, HAVCR1, MRM2, PARVB, HRH2, NEURL1, C5orf15, CLDN4, ATG14, NICN1, CHCHD10, AMD1, BLM, LARP7, MAML1,
PRR13, NF2, HS6ST2, PAFAH1B1, ARVCF, ABHD2, CREB3L2, EPC1, SHLD2, CYB5R5, RBBP7, CLN6, ARHGEF10, KCTD4, EPHA1, PITPNC1, EXT1, PLCG2, KDM8, EBF4, CLN5, LRRC75B, BCAS3, KCNQ2, ADRB3,
HSH2D, DBF4, LTB, MTHFD1L, LDHB, RAB4B, PRAP1, HHAT, MED27, KBTBD2, NAV2, AARS2, RAI14, KDM4C, INPPL1, BOD1L1, CALHM1, GBP4, PLCB3, SCAMP5, CDH10, CCDC38, CCND3, COX20, MORC1,
GID8, LDHD, MAGOH, CCNE2, DPPA2, BECN1, ACP5, DNAH14, CACHD1, NEDD4L, AKAP1, CLTB, RERE, C2CD5, FAM3C, PHTF2, RAP2A, GALNT1, GRK3, LGI1, NRSN1, FBP1, CALY, GALNT16, CDX2,
REN, FAM162A, APH1A, RFC5, MESD, SAA1, GPX1, GSDME, PPIP5K2, MARK4, CLYBL, LYSMD1, BACH2, PARP9, MYL12A, POLR2M, HYAL3, ENOPH1, DLL4, PTPN22, SFXN1, RAB24, STYXL2, LRIG1, MPND,
RPS19, GRHL2, HOXB3, H1-5, POLR2E, PRKAR2A, MXD3, CYP1B1, GPRC5B, CCDC12, DLG1, HDLBP, CDPF1, KLK15, SEC16A, PRG3, GJB3, RESF1, DRAM2, ENOX1, PBK, ISX, IL2RG, OR5I1, FUT2BP,
MRGPRE, NIBAN1, MCIDAS, ESAM, CCT8, KIF21A, RPAP1, PSMD7, PPP1R14B, MLH3, FBXL6, FBXO17, NEDD4, PHAF1, IFIT1, CHSY1, KRT9, FCHO2, FADS2, NFASC, LRCH4, LAPTM4B, ATL2, IFITM5, PHF20,
KLHL34, MOG, GBP1, SGCE, COX4I1, CCN2, HOXA1, PATJ, ABCG2, MMP20, LGTN, HOOK2, ABL1, LTA, PHC1, DCDC2, RIMKLB, MRPS23, SCGB1A1, MBTPS2, PITPNM3, LYPLA1, MRPL4, FNBP1, LYRM7,
KLHL13, NTN3, PDCL2, DPAGT1, SERINC5, L2HGDH, C1orf54, NBR1, CGNL1, LMO3, GSTA4, NDUFV1, CFAP206, COX7B, ENKD1, LOC101928991, ACTR1B, DDR2, DIPK1C, CHD9, LY96, RTTN, IGF2, MGAT4C, ITPR1,
CLPB, SEMA6A, PRMT8, MTRR, PKMYT1, ADH7, SET, SCN2B, MAD1L1, RTN4, FGF19, HOXB1, RPS21, ALPL, COQ2, CPLX1, ETNK2, ADGRE5

Study: PMID:18692474
